Organism: Mus musculus
Source: Enrichr library Allen Brain Atlas
Set type: genes expressed above or below the brain average in a brain structure
Resource: http://www.brain-map.org/

Up-regulated or higher (301):
Sp8, Trim24, Dll1, Krt14, Ccr4, Tspan15, Cdhr1, Ankrd34c, Rsad2, ZNF688, Plekha1, Vsig2, Sec24c, Tshz1, Pgap1, Il1rn, Klhl5, Phf2, Mcph1, Lhx9, Cic, Ccdc33, Gli3, Wdfy1, Ntn3,
Ctbp2, Prss36, Pbx3, Yes1, Cyp20a1, Slc22a3, Hey2, Cdcp1, Plscr4, Rgr, Prss45, ERVFRD-1, Prokr2, Sall3, Gnai3, Lonrf3, Gsx1, Slc4a4, Eomes, Cacng5, Fcrla, Abcd3, Ipo13, Tbx21, Akap13,
Cdh4, Uba7, Kcnb2, Cpa6, Chsy3, Fgf8, Lhfpl3, Txnrd3, Ccdc57, Dcx, Tnpo1, Cand2, Hoxa10, Ccdc88a, Bace2, Zfp407, Abl2, Nherf4, Zfp516, Filip1l, Arx, Tmem131l, Lrp2, Insyn2a, Trdn,
Hycc1, Lgr4, Frzb, Syt10, Ctdsp1, Otop2, Col24a1, Btg1, Ccl11, Rasa4, Zbtb7c, Garin2, Ptpro, Crhr1, Capn6, Hrh2, Lmnb2, Adcy8, Fam184a, Lrch2, Penk, St6galnac3, Igsf3, Sfmbt1, Ankrd23,
Gpr61, Dlx6, Cdc42ep3, Fmo3, Brcc3, Pcdhga11, Sh3bp4, Galntl6, Art1, Scgn, Ano4, CALML5, Incenp, Mitf, Ccdc134, Dlx2, Sema6c, Prune2, Zkscan5, Pknox1, C3ORF18, Npr1, C11ORF96, Cnpy1, Zfp276,
Pax6, Kcnh5, TP53BP2, Lama3, Gjd2, C1ORF234, Alx3, Pcdhga10, Acr, Rhobtb3, Cd300lg, Lrp8, Metap1d, Evi2b, Slc12a9, Snx24, Ampd2, Chd1, Dact1, Pde1c, Apold1, Cln6, Ankrd45, Acvr2b, Pid1,
Idh2, Mex3d, Ahrr, C11ORF84, Nr2c1, Tm7sf3, Scyl2, Xrcc3, Gp1ba, Otud6a, Sall1, Ube2e3, Slc9a9, Tnxb, Garin5b, Dkk4, Epgn, Tbx6, Sack1b, Kdm6a, Nup107, CXORF23, Wnt3, Cep63, Sema6a,
Arid1a, Ift140, Grb2, Chrna10, Sebox, Lancl3, Lgr6, Cemip2, Mapkbp1, Sertad4, Vipr2, Dpys, Ppm1j, Kdm6b, Ano6, Med11, Plekha2, Cimap1c, Foxn4, Sema3c, Npffr2, Ccr3, Zbtb12, Tmem40, Jup,
Ppp3cc, Fn1, Bard1, Zfp711, Gpsm1, Patl1, Heyl, ZNF726, Il1b, Adamts19, Tab1, Rad17, Alk, Chsy1, Zswim6, Sox4, Kitl, Grip2, Wiz, Rev3l, Prim1, Nphp1, Gcnt1, Map3k1, Ell3,
Syk, Gabrr2, Eml5, Tssk4, Zfp598, Tjp1, Adra1a, Selp, Pcbp3, Ceacam1, Pold3, Synpr, Zfp202, Ppfibp1, Nlrp9b, Tmod3, Tex2, Pitpnm3, Nrip3, Rasa2, Nipbl, Zfp583, Dmrtc2, Phf6, Ccnl1,
Csdc2, 6430548M08Rik, Hmgxb4, Sntg2, Wnt5a, Pcdhb12, Rac2, Lgr5, Ntn4, Arhgap31, Cdkn1b, Pacsin2, Scn10a, Dock10, Cpne4, Fosb, Vwa1, Pcdhga9, Fam20c, Plxna3, Lrrc55, Ablim3, Hspb3, Cd300a, Cdkn1a,
Gng4, Plcb2, Lix1, Slc16a8, Ankfn1, Inppl1, Smarcad1, Nmb, Kank3, Zbtb40, Adamts5, Apc, Fabp7, Shkbp1, Pcdh18, Bub1b, Inhba, Mtor, Itga6, Fstl5, Cask, Syt6, Zfp488, Cdhr5, Hdac5,
Eya3

Down-regulated or lower (300):
A1bg Abca3 Abhd14b Acot13 Acsl1 Actr10 Actr3 Adam23 Adgrl2 Agrn Akr7a5 Alcam Anapc4 Ankrd13d Ankrd24 Anln Apbb1ip Arhgef15 Armc9 Asl Atl3 Atmin Atp5if1 Atp8a2 B4galt3
Bcl2l2 Bend6 Bloc1s1 Bmal1 Brd8 C12ORF57 C21ORF59 C4ORF50 Cabp7 Hpca Cacna2d3 Calb1 Caprin1 Cbr1 Ccdc136 Cd83 Cdh7 Cenpw Cer1 Chchd4 Chd2 Chl1 Chrna4 Clec11a Clic6
Cmtm4 Cnr1 Cops6 Cox7a2l Cpeb2 Crlf2 Csrp1 Cyp26b1 Cys1 Dab2ip Dbnl Ddx52 Dip2a Dnaja2 Dop1b Dusp26 Dync1li2 E2f6 Ebf1 Ecel1 Eef1g Eef2 Eif2b1 Eif3g Emb
Eml2 Emx1 Endod1 Enpp5 Epha8 Ephb2 Ephb4 Ephb6 Eps8l1 Erp44 Esd Etfa Fam135b Fam149a Fam20b Fau Fbln1 Fbxo10 Fermt2 Fgf9 Flnb Flot2 Frmd5 Fzr1 Gabbr2
Gfra1 Glra2 Gmfb Gmppa Gnas Gng3 Gnpat Gpr37 Gps1 Grin3a Gsk3b Guk1 H2az1 Hax1 Hdac8 Herc2 Hgsnat Hmx3 Hoxd9 Hspb7 Hspb8 Hspd1 Htr1b Il4ra Iqsec1
Isca1 Kazn Kcnab1 Kctd10 KIAA0020 Mpp1 Kif22 Kif5c Kifc2 Klc2 Klf7 Klhl26 Lag3 Lamtor2 Leprotl1 Lmbrd1 Lmo7 Lmtk3 LOC100129361 Lonp2 Ltb4r1 Lypd6 Maea Magee1 Manba
Map4k2 Mapk11 Mapk9 Mark4 Mcam Mcrip2 Megf8 Mfsd6 Mib2 Mmaa Mphosph6 Mpnd Mrpl35 Mrps31 Mrps34 Msl1 Mttp Mus81 Myo1c Nap1l2 Ncoa7 Ndn Ndufb2 Ndufs8 Ndufv2
Nefl Nipa1 Nit2 Nmnat2 Npas1 Npdc1 Nudc Oat Ogfod1 Ola1 Olfm2 Omg Oprl1 Otp Otx2 Pafah1b1 Pak3 Pcsk1n Pcyox1 Pdcl3 Pdha1 Pglyrp1 Pgm2l1 Picalm Plin5
Poglut1 Prox1 Psma6 Psmb1 Ptprcap Pvalb Rab24 Ranbp1 Rap1gap Rbms3 Reep5 Rela Resp18 Rgs2 Rnf115 Rnh1 Rph3a Rph3al Rpl10 Rpl24 Rpl26 Rpl37a Rpl4 Rpl6 Rps11
Rps21 Rps23 Rps24 Rps28 Rps6 Rps7 Rps8 Rragb Scn4b Scnn1g Sdsl Septin10 Sfn Sgk1 Sh2d5 Six3 Skp1 Slc1a6 Slc24a2 Slc24a3 Slc25a11 Slc25a33 Slc35b2 Slc35h1 Slc39a14
Slc6a15 Slc9a6 Slit2 Smarca2 Specc1 Spint2 Spns2 Spock1 Spryd3 Ssbp3 Sst St8sia3 Stat5a Stmn3 Stmn4 Stoml2 Suclg1 Sumo1 Syngr2 Syt13 Syt2 Taf13 Tapt1 Tbcb Telo2
Terf2ip Timm8b Tm2d3 Tomm34 Tppp3 Tprg1l Trabd Trim3 Trim32 Tro Tsc22d4 Tspan6 Ubfd1 Uchl1 Uhmk1 Usp33 Vat1l Vdac3 Vps28 Vti1b Wnt9a Yju2 Zdbf2 Zdhhc20 ZNF483

Gene set: OB granular layer
